Transcription factor: ZNF774 (zinc finger protein 774)
Species: Homo sapiens
Database: ChEA3 tissue library, lung
Content: genes co-expressed with the factor in samples of this tissue

Co-expressed genes (300):
PIWIL2, MRPS5, SLC4A1APP1, MAGEB3, HSPE1P27, NDST4, BNIP3P1, ANKRD23, METTL15, ZNF580, ERVMER34-1, RPL7AP10, SSX7, PKD2L2, SEMA5A, TMED5, RP11-257K9.8, CTD-2014N11.1, RPL9P28, CD160, AC093698.1, HNRNPA1P3, NUCLEOLINP1, RGR, CDIN1,
DNAJC27, SLC1A6, AC004129.9, GPX6, SCAMP1, KRABD5, RIC3, KLHL32, GLRA3, RNF222, ZNF530, RP11-627K11.1, BCRP2, KLHL42, AC012454.4, TUSC3, NEK2, RP11-44F14.1, TXNRD2, PSG6, CATIP, RP5-1198O20.5, RP5-961K14.2, LRRC43, LRRN3,
HBD, RPSA2, TTPA, MTCO1P25, ACSL6, PCYOX1, ZYG11B, RPUSD2, ODCP, BRCC3, RP11-33O4.2, RPL35P5, AC019109.1, CTD-2290C23.2, DDX19A, GOLIM4, MTCO1P2, DND1, ZRSR2, VWC2, FAM133DP, EIF5P1, PTPN23, BCAS3, MAN1C1,
PLIN5, ZNF665, TSPAN10, CNDP1, SLC4A1AP, CFAP300, PTAR1, SNAPC5, RNF7, TCERG1L, EHHADH, ZNF440, ZNHIT3, FOXL2NB, DDX25, GSDMB, VENTXP4, NIFKP4, RP11-266L9.1, AC069542.1, ESYT3, C5orf63, CYP27C1, IGHVII-20-3, FUT2,
IAPP, DMKN, DELEC1, SLC24A4, TBCCD1, PTN, SPIB, NUGGC, MYH7B, FAM27D1, ZNF383, RPS6P20, TCF23, AC098614.2, GPR137C, ZNF202, GTF2IRD2, GPATCH8, NPAP1, CSK, CRX, CTB-167G5.6, ZNF713, COPZ2, TMEM126B,
RP11-382D8.5, SLC6A11, MTND1P10, RP11-12A20.7, RP11-570L14.1, RP11-644F5.10, TYW2, FAM86B3P, AC002429.5, CIBAR1P2, OTUD7B, RBM48, ANKRD30B, RPL15P3, WDR31, RIMS2, SIM1, OTOA, FAM180B, DACT3, SV2C, RPL24P2, CLEC3A, PPP5D1P, RP11-294O2.1,
ZNF225, B3GALNT2, PCGF1, DYNC2LI1, ZNF793, ST8SIA1, SLC26A8, NCMAP, SMAGP, HEMK1, GRIA3, ZFR2, PEX26, LGI1, CATSPERG, EIF4E, S1PR3, SLC28A2, AGMAT, PLA2G2C, GOLGA8R, AC007192.4, ODR4, RP11-730A19.5, ZNF623,
PIGP, ANKS4B, RP11-646I6.3, SCLY, ACKR2, PABPC1P11, DRC8, SSX1, SIAE, TMEM266, MAP3K15, HAMP, PCDHGB6, RP11-475C16.1, TTI2, RP11-586D19.1, FKRP, ZNF284, RP11-254G11.1, MARCKSL1P2, DUXAP7, TAF8, EFCAB12, MLXIPL, MIGA1,
CCL16, ZNF781, ZNF835, ARGFXP1, ZNF674, ZNF556, RP5-1000K24.2, PTCH2, TIPE3, SHF, YWHAQP5, DBP, CEACAM19, IAH1, MAPK12, H4C1, NPHP1, NMNAT1, NKAP, PLEKHJ1, AC110926.4, CLBA1, GPR141, DNAL1, POLR3A,
MICA, RPS3AP46, SFI1, KBTBD6, ZNF3, SERAC1, ANKRD62, HTN3, CFAP92, C2orf92, OLA1P2, CELF4, ICA1L, OSBPL10, ZNF250, TMEM120B, LRRC2, PGPEP1, XPNPEP3, DIABLO, ZSCAN5A, MEIOC, GNPTAB, ATG10, PGBD4,
FCRL2, SMIM8, AP1M1, RTCA, H2BC3, FGF5, AC016712.1, TMEM106A, FBXO9, H3C12, ARMC10, CHAF1B, LASP1NB, BNIP3P28, ZNF638, CTC1, H4C11, KIN, CD200, GPLD1, AC156455.2, E2F3P2, HLCS, VTI1A, CDC5L,
H4C9, OR51E2, TAF3, KLHL34, ADGRD2, MRPS17P1, GSTO2, NIPAL3, KIAA0586, YIPF4, PLCD4, ABHD14A, ARGFX, BLTP3A, MYT1L, FTLP6, H4C2, CHST6, EMC2, ZNF382, ALG14, MDGA2, RPL10P3, SGK3, CNR2
